Organism: Homo sapiens
Source: Harmonizome dataset CCLE Cell Line Gene CNV Profiles
Set type: cell line
Association: gene-cell line associations by copy number variation of gene across cell lines
Measurement: copy number variation by microarray

High copy number (814):
SYCP3, RPL13A, SNORD33, KASH5, ARL1, FLT3LG, SCAF1, BCL2L12, MIR5088, SNORD35A, RPS11, PRRG2, UTP20, TEAD2, PTH2, MIR150, GFY, SNORD34, CPT1C, CPSF6, RRAS, MYBPC1, AP2A1, NOSIP, SLC6A16,
PRR12, CD37, GNPTAB, RCN3, PIH1D1, ADM5, SNORD32A, ALDH16A1, FCGRT, MIR1279, SPIC, CHPT1, KCNMB4, IRF3, TSKS, SLC17A7, DKKL1, PRMT1, SNORD35B, LINC01619, PROM1, CLU, SNX18, BEST3, YEATS4,
CNOT2, LYZ, CCT2, FRS2, MIR3913-1, MIR3913-2, LRRC10, RAB3IP, LRIG3, ADAM5, DLG1, LSM1, CD2BP2, SMG1P5, KCNU1, PTPRR, PTPRB, EXT1, ITGA2, SFRP1, ASH2L, STAR, EIF4EBP1, RNF170, MIR4469,
THAP1, ANKRD26P1, CALCOCO1, ATP5MC2, HOXC6, HOXC8, HOXC9, MIR196A2, HOXC13, HOXC11, LOC100240734, HOXC12, HOXC10, HOTAIR, LOC100240735, HOXC13-AS, MIR615, HOXC4, HOXC5, FLJ12825, ANKS1B, ZNF785, ZNF689, ZNF688, ZNF764,
TACC1, SMIM19, DKK4, POLB, VDAC3, SLC20A2, TBC1D10B, DCTPP1, SEPHS2, SEPTIN1, MYL11, ZNF771, NAGK, LOC100506844, ATP23, DCTN2, MBD6, ATF7, LOC100652999, TCIM, HSPB3, ZNF747, ZNF768, GPAT4, GOLGA7,
GINS4, LINC03042, LETM2, DDHD2, PLPP5, NSD3, HOOK3, CHRNB3, CHRNA6, POMK, HGSNAT, FNTA, PLAT, POTEA, LOC100130964, ZNF805, AURKC, ADAM32, IKBKB, ZNF48, KIF5A, PIP4K2C, IDO2, IDO1, MIR26A2,
CTDSP2, GPATCH2, NPFF, MIRLET7I, LINC01465, MON2, GOT1L1, ADRB3, MIR4518, ITGAL, DTX3, SLC26A10P, ARHGEF25, B4GALNT1, AP3M2, NKX6-3, MIR486-1, RHOBTB1, TMEM128, LYAR, ZBTB49, NSG1, STX18, MSX1, CYTL1,
STX18-AS1, ADAM2, ADAM18, ZNF264, SP1, PRR13, PCBP2, AMHR2, LINC00210, GHITM, GPR15LG, RGR, FST, LRIT2, LRIT1, CYP27B1, METTL1, TSFM, EEF1AKMT3, AVIL, AVPR1A, MIR346, TARBP2, MAP3K12, TIMM23,
ZMAT4, OTOP1, ZNF703, SOCS1, BRF2, RAB11FIP1, CLEC16A, PRIM1, LINC00858, NDUFS4, CDHR1, RXYLT1, MIR4678, OPN4, MINPP1, KICS2, GRID1-AS1, GLUD1, ADIRF, MMRN2, SNCG, AGAP2, OS9, TSPAN31, AGAP2-AS1,
RNF4, CFAP99, LOC100133461, ADRA2C, PPM1H, LOC728024, ADGRA2, ERLIN2, PLPBP, LRPAP1, HGFAC, LINC00955, MARCHF9, CDK4, FAM86EP, HAUS3, MIR4800, MXD4, ZFYVE28, WAPL, BAG4, AGAP11, BMPR1A, FAM25A, LDB3,
GOLPH3, CTBP1-DT, TMED11P, LOC100130872, CTBP1, KAT6A, NUDT16L1, SLC75A1, NOP14, NOP14-AS1, ADD1, HTT-AS, C12orf56, GRK4, RNF212, ANKS3, FAM245A, TMEM175, GAK, TNIP2, IDUA, DGKQ, MC5R, ANK1, DOK7,
CCSER2, MDM2, ARL15, CIDEA, UVSSA, SPON2, USP15, MIR3976HG, MIR3976, TMEM200C, GTSF1, LRRC30, CPM, HELB, IRAK3, XPOT, HNRNPA1, NFE2, LINC02381, MIR3198-2, SMUG1, CBX5, MSANTD1, HTT, LAMA1,
LINC00668, SH3BP2, FGFRL1, SLC26A1, FAM193A, MIR4526, MIMS1, MIR5190, RNMT, LDLRAD4-AS1, PCGF3, TXNDC2, CRIPAK, RAB31, CYP4F35P, MPPE1, CHMP1B, NAPG, APCDD1, VAPA, SLC49A3, MYL5, CEP76, IMPA2, CEP192,
PTPN2, PSMG2, SEH1L, AFG3L2, PRELID3A, TUBB6, PPP4R1, TWSG1, MAEA, RALBP1, MIR4317, LINC02389, AKAIN1, LINC00526, LINC00667, ZBTB14, LINC01387, EPB41L3, GRID1, ARHGAP28, FGFR1, MIR148B, GPR84, GNAL, MC2R,
LOC644669, ASAH2, CXADRP3, POTEC, ASPNAT, ANKRD20A5P, NDUFV2, SRGAP1, ANKRD12, SPIRE1, PIEZO2, RGS12, EGOT, POLN, LETM1, LEMD3, TBC1D30, TMEM129, SLBP, FAM53A, MIR3156-2, LLPH, TMBIM4, TBK1, MIR548C,
MIR548Z, COPZ1, ZNF385A, SAMD12, TAFA2, RAB12, MTCL1, ASAH2B, A1CF, NICOL1, NELFA, MIR943, SCARNA22, SBK1, SLC16A7, LOC100129917, LDLRAD4, GNS, ESRRG, ITPR1, LOC100505776, UBE2MP1, ITGA5, MSRB3, L3MBTL4,
DYRK2, GP2, UMOD, PDILT, MIR605, ZNF519, CACNG1, XCR1, CCR1, CXCR6, GPRC5B, RASSF3, STK32B, USP14, THOC1, CSTF2T, LOC100192426, ANAPC13, MIR4788, ROCK1P1, KY, IFNG, CEP63, NSD2, LINC00470,
SPATA17, RTP3, CCR2, CCR3, CCR5, IQCK, SGMS1, DPY19L2, FYCO1, NUTM2A, FGFR3, WIF1, TACC3, IL26, LTF, CCRL2, AGAP6, RPSAP52, ANKRD30B, ADCYAP1, METTL4, NDC80, CPLX1, CAND1, CBX3P2,
COLEC12, TSPAN14, ACSM5, CRIPTO, LRRC2, ALS2CL, TMIE, PRSS50, LOC100132146, TYMS, CLUL1, TYMSOS, DCAF1, EMILIN2, MIR4787, RBM15B, MANF, SLC29A3, HMGA2, MIR4742, CNIH3, LPIN2, LOC727896, PCCB, NRG3,
DLGAP1-AS5, ACSM2A, SH2D4B, HEMK1, C3orf18, CISH, MAPKAPK3, MBL2, NPRL2, CYB561D2, ZMYND10, TMEM115, SNORD98, YES1, TET1, GRIP1, CNIH4, WDR26, MIR320B2, LBR, MSL2, ACSM2B, IFRD2, HYAL3, NAA80,
HYAL1, HYAL2, TUSC2, NICN1, TCTA, AMT, MST1, APEH, DYDC2, DYDC1, MAT1A, QARS, USP19, DAG1, DALRD3, WDR6, NDUFAF3, MIR425, IMPDH2, MIR191, P4HTM, QRICH1, CACNA2D2, MON1A, MST1R,
STAG1, DNA2, PTH1R, SLC25A16, RBM5-AS1, DLGAP1-AS3, MYL3, CDHR4, NRADDP, GMPPB, RNF123, AMIGO3, CCDC12, INKA1, MIR5193, IP6K1, KIFBP, DDX21, ENOSF1, DDX50, RBM6, SOX14, NVL, SCAP, HTRA4,
TM2D2, A4GNT, MYOM1, IL20RB, MIR4271, C3orf62, USP4, RASSF1, PRXL2A, GNAI2, SEMA3B, LSMEM2, EPHB1, PTPRM, KLHDC8B, CCDC71, CIMIP7, LAMB2P1, LAMB2, BSN-DT, BSN, ARIH2, CCAR1, SIRT1, HERC4,
UBA7, CAMKV, PBLD, HNRNPH3, ATOH7, PSAP, TRAIP, RUFY2, VSIR, RHOA, NBEAL2, ARIH2OS, MIR1284, POP4, PROK2, GPR27, ELP6, SETD2, SGPL1, PCBD1, DBR1, UNC5B-AS1, UNC5B, EIF4E3, ARMC8,
CLDN18, PLEKHA2, SLC35G2, NCK1, MYL12B, MYL12A, PPP2R3A, DZIP1L, SMCHD1, PRF1, CETN1, C19orf12, PRKG1-AS1, DKK1, NUTM2D, PTPN23, SPOCK2, GPX1, IHO1, C10orf105, RBM5, STOX1, SRGN, ADAM9, DNAJB12,
CDH23, TBATA, CSPG5, KIF9, DLGAP1-AS1, TGIF1, MIR1226, FAM133CP, COL13A1, MICU1, ANAPC16, ANXA2P3, PLEKHF1, KLHL18, LRMDA, FOXP1, CDK1, LINC00857, CHST3, PRKAR2A, DOCK3, MYPN, ZNF536, SLC38A3, GNAT1,
SEMA3F, VPS26A, SLC25A20, VSTM2B, COL7A1, MIR711, ENAH, MIR4676, TFAM, UBE2D1, CISD1, IPMK, UCN2, LOC642361, DHX30, DDIT4, ASCC1, CCDC6, LINC01553, PHYHIPL, NCKIPSD, ANXA11, MRLN, SLC16A9, TYSND1,
AIFM2, MACROH2A2, SAR1A, SLC26A6, TMEM89, ZWINT, KIF9-AS1, FBXW12, SUPV3L1, HK1, HKDC1, PALD1, UQCRC1, PRSS42P, PLA2G12B, OIT3, DNAH14, TACR2, DNAJC12, FAM13C, NODAL, IP6K2, CELSR3, MIR4793, NEUROG3,
FAM241B, LOC100862671, CAMP, MIR4443, LRRC20, EIF4EBP2, NRBF2, PLAU, C10orf55, TREX1, SMARCC1, VCL, ZCCHC24, PPIF, PLAC9, SPINK8, NME6, P4HA1, CFAP70, ANXA7, DNAJC9-AS1, DNAJC9, MRPS16, NUDT13, ECD,
MTRNR2L5, MSS51, DIPK2A, FAM149B1, ZMIZ1-AS1, JMJD1C-AS1, TMA7, CCDC51, ATRIP, PLXNB1, MIR1296, CDC25A, MCU, LRRTM3, PFKFB4, AP3M1, MAP4, ZNF589, PPA1, NPFFR1, RTKN2, ARID5B, DLGAP1, LINC00861, TMEM26,
PPP3CB, USP54, GLUD1P3, IL22, BMS1P4, ZNF503, ZNF503-AS2, URI1, CCNE1, ZNF503-AS1, ANK3, MYOZ1, AGAP5, SYNPO2L, BICC1, LOC730183, COMTD1, VDAC2, SHISA5, ZNF629, CFAP119, PHKG2, RNF40, EGR2, ADO,
TSPAN15, ZNF750, LINC00856, CHCHD1, POFUT4, SEC24C, SAXO6, REEP3, ZMIZ1, LINC00977, FBRS, JMJD1C, SNORA30, SRCAP, DLG5-AS1, DUSP29, DUSP13B, KAT6B, FN3K, NARF, CABCOCO1, PRKG1, ZSWIM8-AS1, NDST2, ZSWIM8,
CYBC1, RPS24, POLR3A, CAMK2G, DLG5, WDR45B, FN3KRP, TWIST2, MIR4441, FLJ43879, SAMD8, TBCD, CORO1A, LOC613037

Low copy number (918):
SLCO6A1, ADAMTS18, SLAMF6, CCDC149, SOCS6, C16orf95, MKLN1, HERC2P3, CHEK2P2, ULK1, CIART, C1orf54, ANP32E, APH1A, CA14, REREP3, OR4N3P, NF1P2, NRK, LINC01549, C21orf91-OT1, BTG3, LINC03147, C21orf91, TMPRSS15,
CXADR, FGF7P6, MIR3124, BRI3BP, CD300E, HS1BP3, ARL6IP1, OR4N4, RPRD1A, OR2G3, OR2G2, GCSAML, OR13G1, OR2AK2, OR2W3, OR6F1, OR2L8, OR2T8, OR2M1P, SH3BP5L, HECW1, CHP2, MARF1, TNFRSF17, MPV17L,
OR1C1, SMG1, RPS15A, TMC7, COQ7, ITPRIPL2, SYT17, ZNF267, OR2L1P, OR2L5, OR14A16, OR2L2, OR11L1, OR2M5, CHODL, LOC554206, DRAXIN, NPPB, NPPA, NPPA-AS1, KIAA2013, LCMT1-AS2, ZKSCAN2, KRABD5, C16orf82,
GLP1R, SEPTIN14P20, PPP2R2C, IL1RAP, KCTD8, IL21R-AS1, EARS2, GGA2, UBFD1, TNRC6A, RBBP6, ERN2, PLK1, DCTN5, PALB2, ZNF692, ZNF672, PGBD2, ITGAD, ITGAX, OR2L3, TRIM58, KDM8, OR2T12, OR2T33,
LCMT1, AGTRAP, MTHFR, CLCN6, AQP8, FLJ21408, NF2, KIFC3, XYLT1, SLC5A11, ARHGAP17, NDUFAB1, OR2T1, PLOD1, IL21R, OR2T6, OR14C36, OR2M7, ITGAM, CACNG3, CEP20, OR2M4, OR2M3, OR2M2, NSMCE1,
MCEE, MFN2, OR4M2, OR2T4, GTF3C1, IFI6, FGR, OR14I1, NOMO2, GOLGA6L6, GOLGA8CP, LYPD8, FAM76A, CD164L2, SYTL1, LOC644961, TMEM222, RPL21P28, GPR3, THSD7B, DCUN1D3, LOC81691, ERI2, THUMPD1, ACSM3,
NBEAP1, AHDC1, BMERB1, FCN3, MAP3K6, SLC9A1, ABCC6P2, WDTC1, WASF2, C16orf89, NAGPA-AS1, NAGPA, ALG1, EEF2KMT, SEC14L5, LINC01193, ACSM1, TENT5B, TRNP1, CMIP, TPH2, SMIM31, LINC00692, OXSM, NGLY1,
PDIK1L, FAM110D, ZNF593, TRIM63, SLC30A2, CATSPER4, CNKSR1, SH3BGRL3, CEP85, EXTL1, KDF1, EIF1B, PAFAH2, IL4R, ABCC6P1, CCK, SUSD5, SLC22A13, DDT, OXSR1, EPM2AIP1, MIR4442, TOP2B, MIR128-2, SNORA6,
RPSA, SNORA62, CSRNP1, WDR48, MOBP, XIRP1, GORASP1, CCR8, DCLK3, PDCD6IP, NR1D2, LINC00691, CD52, UBXN11, KATNIP, EOMES, UBP1, HMGN2, MIR1976, RPS6KA1, LRRC3B, TFAP4, LOC100507501, SFN, NUDC,
RPL14, ZNF621, ZNF620, ZNF619, ACVR2B-AS1, HMOX2, HIGD1A, GPD1L, ACVR2B, NEDD4L, SLC25A38, CGN, MIR554, MYD88, KRABD1, CYP8B1, MIR26A1, PLCD1, VILL, ZNF687, PI4KB, RFX5, TMPPE, FBXL2, TIPE2,
TNFAIP8L2-SCNM1, SEMA6C, CRYBG2, VPS72, TMOD4, SCNM1, LYSMD1, PSMD4, PIP5K1A, ENTPD3, TTC21A, PIGV, ZDHHC18, CMC1, THRB-AS1, MIR4792, AZI2, LOC727924, DHDDS, NR0B2, GPATCH3, GPN2, SS18L2, ZBTB47, NKTR,
ACKR2, C16orf96, CDIP1, TRANK1, ZNF860, KLHL40, CCDC13-AS1, CCDC13, CMTM6, DYNC1LI1, OTOA, POMGNT2, SELENBP1, OR2T5, ACAA1, ZNF662, DLEC1, CRTAP, VRK3, ADAMTS17, POGZ, ZNF683, LIN28A, APRG1, ABCC6,
CCR4, S100A10, TCHHL1, RPTN, S100A11, CX3CR1, NKIRAS1, RPL15, SNRK-AS1, SNRK, LINGO4, CELF3, RIIAD1, OAZ3, ADCY9, C2CD4D, THEM4, THEM5, LOC100132111, NEK10, LYZL4, SCN11A, SCN10A, SEC22C, EIF1B-AS1,
MGRN1, UBALD1, CNOT10, STT3B, PRPF3, CMTM8, ADAMTSL4, FALEC, MCL1, ECM1, MIR4257, DDTL, TARS2, CTSS, ENSA, CTSK, GOLPH3L, EXOG, ANXA9, MINDY1, C1orf56, BNIPL, CDC42SE1, MLLT11, ABHD5,
GABPB2, GOLGA4, ENTPD3-AS1, ARID1A, ZNF445, TCAIM, TCHH, ZNF660, ZNF35, ZNF197, FLG, KIAA1143, ZNF502, ZNF501, TUFT1, ZKSCAN7, CLEC3B, EXOSC7, CDCP1, STAC, UBE2E1, CCR9, TMEM158, SRL, MRPL9,
LZTFL1, OSBPL10-AS1, SLC4A7, HHATL, RPRD2, CERS2, GASK1A, TRIM71, HORMAD1, MLH1, PSMB4, LRRFIP2, MIR138-1, TMEM42, MIR564, TGM4, HRNR, CRNN, KIF15, FLG2, LIMD1-AS1, LIMD1, ABCC1, LARS2-AS1, TDRKH,
SLC6A20, PKD1P1, HS3ST4, PRKCB, SACM1L, GSTT2B, SETDB1, PRUNE1, TOPAZ1, CRCT1, LCE5A, ZDHHC3, LINC00693, ZCWPW2, SNX27, SLC22A14, MRPS21, SPACA5B, SPACA5, CRTC2, SLC39A1, RAB13, JTB, CREB3L4, RPS27,
ARPP21, BCAR3, LTAP1, MIR190B, CFAP141, LOC646214, RORC, DNASE1, PUF60, NRBP2, XYLB, CCDC166, LINC02878, MIR4664, SACK1H, ZNF707, MAPK15, CD1C, S100A6, S100A5, CD1A, CHTOP, S100A14, S100A16, S100A1,
S100A13, ILF2, NPR1, S100A3, S100A2, S100A4, LOC646268, CYCSP52, ETV3, DENND4B, ETV3L, TPTE, SLC27A3, GATAD2B, SH2D2A, INSRR, HAX1, METTL25B, MRPL24, ISG20L2, CRABP2, TPM3, PRCC, HDGF, FCRL4,
IL6R, LCE2D, LCE3A, MIR937, CYC1, MAF1, WDR97, SHARPIN, GPAA1, SCRIB, THRB, LARS2, SPRR2G, SPRR2C, SPRR2F, VIPR1, LELP1, PRR9, NBPF10, OR10K2, EPPK1, MIR661, S100A7P3, S100A7, S100A7A,
CD1B, S100A8, MYRIP, S100A12, OR2L13, LORICRIN, CMTM7, PGLYRP3, PGLYRP4, CLASP2, MIR765, LRRC71, FCRL2, FCRL1, FCRL3, CD5L, DEFB4A, ARHGEF11, ATP8B2, AQP10, UBAP2L, NELL1, SPRR3, SPRR1A, SPRR4,
HGH1, BCAN, NES, LCE4A, NUP210L, LCE6A, SMCP, IVL, LCE2A, FCRL5, ANO10, EXOSC4, LCE1A, LCE1B, GRINA, PARP10, SPATC1, OPLAH, IQANK1, OR6K6, SPRR1B, SPRR2E, SPRR2D, SPRR2B, SPRR2A,
OR6N1, OR6K2, LCE1F, OR6N2, OR2T35, MROH1, KPRP, OR10T2, OR10K1, OR10R2, TRAP1, OR10Z1, OR10X1, CXADRP2, OR6P1, CTNNB1, CD1E, SNAPIN, SYTL5, PLEC, CD1D, NOTCH2NLA, SCX, FBXL6, SCRT1,
SLC52A2, CATSPERQ, HSF1, BOP1, DGAT1, MIR939, MIR1234, MIR9-1HG, MIR9-1, BGLAP, TTC24, UBE2E2, GPATCH4, NAXE, IL1RAPL2, ZNF34, LYPD2, THEM6, SLURP1, NTRK1, PEAR1, CYP11B1, LY6E, HAPLN2, CYP11B2,
LY6S-AS1, LY6E-DT, LCE3E, LY6H, ZNF696, MAFA, ZFP41, GLI4, ZNF251, NOMO3, ESPNP, PDIA3P1, PRKAB2, RHBG, OR6K3, MNDA, GADL1, TSACC, PAQR6, HYDIN2, GLMP, TMEM79, VHLL, SMG5, CPSF1,
PPP1R16A, GPT, ADCK5, FOXH1, KIFC2, C8orf82, SLC33A2, LRRC24, LRRC14, RECQL4, PMF1-BGLAP, PMF1, LCE2B, RPL8, MEF2D, ZNF517, ARC, SCN5A, GML, PSCA, LY6K, LOC100288181, CHRNB2, CHD1L, TOP1MT,
IQGAP3, GSDMD, MROH6, NAPRT, LCE2C, SPTA1, FMO5, GPHRB, GJA8, CCT3, SLC39A4, ACP6, VPS28, RBM8A, PEX11B, GNRHR2, KRTCAP2, HJV, MIR92B, MUC1, THBS3, MTX1, TXNIP, TRIM46, ADGRB1,
ARNT, ITGA10, ZFAT-AS1, POLR3GL, ANKRD34A, LIX1L, SHE, UBE2Q1, TDRD10, TAC3, RHPN1, RHPN1-AS1, PMVK, CKS1B, MIR4258, PYGO2, PBXIP1, SHC1, ZBTB7B, EFNA3, ADAM15, LOC100505666, DCST1, EFNA4, DCST2,
WDR64, MIR5087, CT45A1, SEC22B, LOC728989, TIGD5, HSD17B6, LINC00273, GPR20, C8orf33, MIR30D, MIR30B, PYHIN1, NUDT17, AIM2, ZNF16, IFI16, PIAS3, CD160, POLR3C, NAB2, MYO1A, NEMP1, STAT6, SHMT2,
COXFA4L2, MIR1228, STAC3, EFNA1, NXPH4, LRP1, SEMA4A, SLC25A44, ADAR, R3HDM2, KPLCE, GLB1, MIP, LENEP, SPRYD4, MIR199A2, MIR3120, LINC01300, MIR214, DNM3OS, GLS2, TNFSF4, FLAD1, TNFSF18, PIGC,
SSR2, PRDX6, VAMP4, MYOC, METTL13, GPHRA, LOC730159, EEF1D, ANKRD45, CREBBP, OR10J1, ZBTB39, ACKR5, RUSC1-AS1, OR10J3, RUSC1, ENTREP3, SCAMP3, CLK2, PYCR3, PDZK1, KLHL20, SELE, CADM3-AS1, CADM3,
ACKR1, FDPS, OR2T2, LINC01133, DUSP23, CFAP45, ITGA9, ARHGAP39, CNPY2, VSIG8, CRP, PAN2, IL23A, STAT2, APOF, MIR555, TMED10P1, ZNF252P, ZNF252P-AS1, GBA1, OR6Y1, GJA5, ANKRD35, RNF115, TONSL,
DPM3, SLC50A1, SCARNA4, PTGES3, NACA, SNORD59A, ATP5F1B, BAZ2A, SNORD59B, SNORA80E, RIT1, RXFP4, TIMELESS, TOP1P1, RARB, RBMS2, KHDC4, FASLG, RAB25, LAMTOR2, ARHGEF2, SUCO, MEX3A, C1orf105, UBQLN4,
PA2G4, SUOX, RAB5B, FMO6P, FMO2, OR10J5, APCS, RGS4, RDH16, SNORD76, ZBTB37, SNORD80, SNORD81, GAS5-AS1, SNORD77, SNORD74, SNORD75, SNORD78, SNORD79, SNORD44, SNORD47, GAS5, CENPL, ARHGAP9, INHBE,
GORAB, RGS5, SDR9C7, METTL18, PKLR, HCN3, ZC3H10, RPL41, TGFBR2, RNF41, ESYT1, MYL6, MYL6B, LOC286094, BCL9, TAGLN2, PIGM, KCNJ10, FCRL6, IGSF9, ATP1A2, PEA15, SUMO1P3, DCAF8, COQ10A,
CS, DENND3, SLC39A5, NABP2, CASQ1, ZNF7, ZNF250, GBA1LP, TSEN15, KCNK9, ASH1L-AS1, CDK2, PMEL, DGKA, JRK, POU5F1P4, NHLH1, MIR557, LMNA, SP7, CREG1, GON4L, PYM1, KHDRBS3, ERBB3,
SLC61A1, SYT11, PTGS2, PRG4, TPR, ODR4, OCLM, LINC00051, KCNN3, MPC2, IVNS1ABP, GS1-279B7.1, TIPRL, SFT2D2, ANKRD36BP1, RPS26, CCDC190, SLC9C2

Gene set: CAL120
disease: adenocarcinoma, breast (Cell Line Ontology, CLO_0002179)
